ARIH2
Homo sapiens, Harmonizome dataset Pathway Commons Protein-Protein Interactions

ariadne RBR E3 ubiquitin protein ligase 2.  (NCBI Entrez Gene Database, 10425)

Link: http://www.ncbi.nlm.nih.gov/gene/10425
Set type: interacting protein
Association: protein-protein associations from low-throughput or high-throughput protein-protein interaction data
Measurement: association by data aggregation

Genes (56):
- APEX1 (apurinic/apyrimidinic endodeoxyribonuclease 1)
- ARAP1 (ArfGAP with RhoGAP domain, ankyrin repeat and PH domain 1)
- BUB1 (BUB1 mitotic checkpoint serine/threonine kinase)
- CBR3 (carbonyl reductase 3)
- CCDC33 (coiled-coil domain containing 33)
- CEP126 (centrosomal protein 126)
- CUL5 (cullin 5)
- DISC1 (DISC1 scaffold protein)
- DLST (dihydrolipoamide S-succinyltransferase)
- EEF1A1 (eukaryotic translation elongation factor 1 alpha 1)
- EEF1G (eukaryotic translation elongation factor 1 gamma)
- EHD1 (EH domain containing 1)
- EML4 (EMAP like 4)
- ENSA (endosulfine alpha)
- GFI1 (growth factor independent 1 transcriptional repressor)
- HK2 (hexokinase 2)
- IL4R (interleukin 4 receptor)
- KAT5 (lysine acetyltransferase 5)
- KCNQ2 (potassium voltage-gated channel subfamily Q member 2)
- MDM2 (MDM2 proto-oncogene)
- NEDD8 (NEDD8 ubiquitin like modifier)
- NOTCH1 (notch receptor 1)
- NUBP1 (NUBP iron-sulfur cluster assembly factor 1, cytosolic)
- PAPSS2 (3'-phosphoadenosine 5'-phosphosulfate synthase 2)
- PARP6 (poly(ADP-ribose) polymerase family member 6)
- PDLIM1 (PDZ and LIM domain 1)
- PHF7 (PHD finger protein 7)
- PML (PML nuclear body scaffold)
- PPP2R1A (protein phosphatase 2 scaffold subunit Aalpha)
- PTN (pleiotrophin)
- RHEB (Ras homolog, mTORC1 binding)
- RPL8 (ribosomal protein L8)
- SCAMP2 (secretory carrier membrane protein 2)
- SGCE (sarcoglycan epsilon)
- SLC1A6 (solute carrier family 1 member 6)
- TP53 (tumor protein p53)
- TRIM27 (tripartite motif containing 27)
- TWF2 (twinfilin actin binding protein 2)
- UBC (ubiquitin C)
- UBE2D1 (ubiquitin conjugating enzyme E2 D1)
- UBE2D2 (ubiquitin conjugating enzyme E2 D2)
- UBE2D3 (ubiquitin conjugating enzyme E2 D3)
- UBE2D4 (ubiquitin conjugating enzyme E2 D4)
- UBE2E1 (ubiquitin conjugating enzyme E2 E1)
- UBE2E2 (ubiquitin conjugating enzyme E2 E2)
- UBE2E3 (ubiquitin conjugating enzyme E2 E3)
- UBE2L3 (ubiquitin conjugating enzyme E2 L3)
- UBE2L6 (ubiquitin conjugating enzyme E2 L6)
- UBE2N (ubiquitin conjugating enzyme E2 N)
- UBE2R2 (ubiquitin conjugating enzyme E2 R2)
- UBE2T (ubiquitin conjugating enzyme E2 T)
- UBE2V1 (ubiquitin conjugating enzyme E2 V1)
- UGP2 (UDP-glucose pyrophosphorylase 2)
- UTP14A (UTP14A small subunit processome component)
- VCP (valosin containing protein)
- WDR91 (WD repeat domain 91)
